# ATP-dependent activity, acting on RNA

Organism: Bos taurus
Source: Gene Ontology annotations
Aspect: molecular function
Evidence codes: IEA electronic annotation

Catalysis of the reaction: ATP + H2O = ADP + phosphate; this reaction requires the presence of RNA, and it drives another reaction.

Genes annotated directly: enables, IEA (5):
- DHX8 (DEAH-box helicase 8)
- IGHMBP2 (immunoglobulin mu DNA binding protein 2)
- DHX38 (DEAH-box helicase 38)
- DDX39B (DExD-box helicase 39B)
- DHX16 (DEAH-box helicase 16)

Further genes annotated to more specific terms (68):
- A0AAA9TSS4
- AQR (aquarius intron-binding spliceosomal factor)
- DDX1 (DEAD-box helicase 1)
- DDX10 (DEAD-box helicase 10)
- DDX17 (DEAD-box helicase 17)
- DDX18 (DEAD-box helicase 18)
- DDX19A (DEAD-box helicase 19A)
- DDX19B (DEAD (Asp-Glu-Ala-As) box polypeptide 19B)
- DDX20 (DEAD-box helicase 20)
- DDX21 (DExD-box helicase 21)
- DDX23 (DEAD-box helicase 23)
- DDX24 (DEAD-box helicase 24)
- DDX25 (DEAD-box helicase 25)
- DDX27 (DEAD-box helicase 27)
- DDX31 (DEAD-box helicase 31)
- DDX39A (DExD-box helicase 39A)
- DDX3Y (DEAD (Asp-Glu-Ala-Asp) box polypeptide 3, Y-linked)
- DDX4 (DEAD-box helicase 4)
- DDX41 (DEAD-box helicase 41)
- DDX42 (DEAD-box helicase 42)
- DDX43 (DEAD-box helicase 43)
- DDX46 (DEAD-box helicase 46)
- DDX47 (DEAD-box helicase 47)
- DDX49 (DEAD-box helicase 49)
- DDX5 (DEAD-box helicase 5)
- DDX50 (DExD-box helicase 50)
- DDX51 (DEAD-box helicase 51)
- DDX52 (DExD-box helicase 52)
- DDX53 (DEAD-box helicase 53)
- DDX54 (DEAD-box helicase 54)
- DDX55 (DEAD-box helicase 55)
- DDX56 (DEAD-box helicase 56)
- DDX59 (DEAD-box helicase 59)
- DDX6 (DEAD-box helicase 6)
- DHX15 (DEAH-box helicase 15)
- DHX29 (DExH-box helicase 29)
- DHX30 (DExH-box helicase 30)
- DHX32 (DEAH-box helicase 32 (putative))
- DHX33 (DEAH-box helicase 33)
- DHX34 (DExH-box helicase 34)
- DHX35 (DEAH-box helicase 35)
- DHX36 (DEAH-box helicase 36)
- DHX40 (DEAH-box helicase 40)
- DHX57 (DExH-box helicase 57)
- DHX58 (DExH-box helicase 58)
- DHX9 (DExH-box helicase 9)
- EIF4A1 (eukaryotic translation initiation factor 4A1)
- EIF4A2 (eukaryotic translation initiation factor 4A2)
- EIF4A3 (eukaryotic translation initiation factor 4A3)
- FANCM (FA complementation group M)
- G3BP1 (G3BP stress granule assembly factor 1)
- HELZ (helicase with zinc finger)
- IFIH1 (interferon induced with helicase C domain 1)
- LOC112446470 (ATP-dependent RNA helicase DDX18-like)
- MOV10 (Mov10 RNA helicase)
- MOV10L1 (Mov10 like RNA helicase 1)
- MTREX (Mtr4 exosome RNA helicase)
- PIF1 (PIF1 5'-to-3' DNA helicase)
- RAD54L2 (RAD54 like 2)
- RIGI (RNA sensor RIG-I)
- SETX (senataxin)
- SKIC2 (SKI2 subunit of superkiller complex)
- SNRNP200 (small nuclear ribonucleoprotein U5 subunit 200)
- SUPV3L1 (Suv3 like RNA helicase)
- TDRD12 (tudor domain containing 12)
- TDRD9 (tudor domain containing 9)
- UPF1 (UPF1 RNA helicase and ATPase)
- YTHDC2 (YTH N6-methyladenosine RNA binding protein C2)

Identifier: GO:0008186
Synonyms: ATPase activity, acting on RNA; ATPase, acting on RNA; RNA-dependent adenosinetriphosphatase activity; RNA-dependent ATPase activity
Parent terms: is a ATP-dependent activity
Child terms with annotated genes: RNA helicase activity (70); DNA/RNA helicase activity (6)
